Organism: Rattus norvegicus
Source: miEAA, GO Annotations indirect mature

microRNAs (7):
- rno-miR-30c-5p
- rno-miR-30a-5p
- rno-miR-139-5p
- rno-miR-145-5p
- rno-miR-132-3p
- rno-miR-1-3p
- rno-miR-499-5p

microRNA set: calcium ion transport (GO:0006816)
